Relations of Homo sapiens VPS37C in curated interaction databases, through Pathway Commons

VPS37C interacts with A4GALT (BioGRID) [PMID 33961781]; AARD (IntAct/BioGRID) [PMID 32296183]; ABHD11 (IntAct/BioGRID) [PMID 32296183]; ABI2 (HPRD) [PMID 15509564]; AGO2 (BioGRID) [PMID 25681748]; ANLN (BioGRID) [PMID 33961781]; APP (BioGRID) [PMID 21832049]; ARHGEF6 (IntAct/BioGRID) [PMID 32203420]; ASCL3 (IntAct/BioGRID) [PMID 32296183]; BAG4 (IntAct/BioGRID) [PMID 32296183]; BIRC7 (IntAct/BioGRID) [PMID 32296183]; BTF3 (BioGRID) [PMID 33961781]; C1orf94 (IntAct/BioGRID) [PMID 25416956, 32296183]; CBFA2T3 (BioGRID) [PMID 32296183]; CCR1 (BioGRID) [PMID 33961781]; CEP55 (IntAct/BioGRID/HPRD) [PMID 17853893, 25416956, 32296183]; CERS2 (BioGRID) [PMID 33961781]; CFTR (IntAct) [PMID 36012204]; CIDEB (BioGRID) [PMID 33961781]; CRX (IntAct/BioGRID) [PMID 32296183]; DAZAP2 (IntAct/BioGRID) [PMID 25416956, 32296183]; DCTN3 (IntAct/BioGRID) [PMID 32296183]; DDIT3 (IntAct/BioGRID) [PMID 25416956, 32296183]; DYDC1 (IntAct/BioGRID) [PMID 32296183]; EYA2 (IntAct/BioGRID) [PMID 32296183].
VPS37C interacts with FAM168A (IntAct/BioGRID) [PMID 25416956]; FAM168B (IntAct/BioGRID) [PMID 32296183]; FCHSD2 (IntAct/BioGRID) [PMID 32296183]; FOXA1 (BioGRID) [PMID 30572598]; FOXI1 (IntAct/BioGRID) [PMID 32296183]; FRMPD2 (BioGRID) [PMID 33961781]; FUBP1 (IntAct/BioGRID) [PMID 32296183]; GOLGA2 (IntAct/BioGRID) [PMID 25416956]; GPS2 (IntAct/BioGRID) [PMID 32296183]; GRB2 (IntAct/BioGRID) [PMID 32296183]; HAUS1 (IntAct/BioGRID) [PMID 32296183]; HELT (IntAct/BioGRID) [PMID 32296183]; HGS (IntAct/BioGRID/HPRD) [PMID 15509564, 25416956]; HNRNPF (IntAct/BioGRID) [PMID 32296183]; HNRNPUL1 (IntAct/BioGRID) [PMID 25416956]; HOXB5 (IntAct/BioGRID) [PMID 28514442, 33961781]; HYI (BioGRID) [PMID 32296183]; ILF3 (IntAct/BioGRID) [PMID 32296183]; KLF1 (IntAct/BioGRID) [PMID 32296183]; KRT27 (IntAct/BioGRID) [PMID 32296183]; KRT33B (IntAct/BioGRID) [PMID 32296183]; KRTAP15-1 (IntAct/BioGRID) [PMID 32296183]; KRTAP19-5 (IntAct/BioGRID) [PMID 32296183]; KRTAP19-6 (IntAct/BioGRID) [PMID 32296183]; KRTAP19-7 (IntAct/BioGRID) [PMID 32296183].
VPS37C interacts with KRTAP6-1 (IntAct/BioGRID) [PMID 32296183]; KRTAP6-2 (IntAct/BioGRID) [PMID 32296183]; KRTAP7-1 (IntAct/BioGRID) [PMID 32296183]; LAGE3 (IntAct/BioGRID) [PMID 32296183]; LASP1 (IntAct/BioGRID) [PMID 32296183]; LCMT1 (BioGRID) [PMID 33961781]; MAGEA10 (BioGRID) [PMID 33961781]; MAPK1IP1L (IntAct/BioGRID) [PMID 25416956, 32296183]; MCM7 (BioGRID) [PMID 33961781]; METTL27 (IntAct/BioGRID) [PMID 32296183]; MEX3B (BioGRID) [PMID 29395067]; MVB12A (BioGRID) [PMID 24284069]; NTAQ1 (IntAct/BioGRID) [PMID 32296183]; NUP54 (IntAct/BioGRID) [PMID 32296183]; NUTM2F (BioGRID) [PMID 32296183]; P4HA3 (IntAct/BioGRID) [PMID 32296183]; PARP2 (IntAct) [PMID 21812934]; PAX9 (IntAct/BioGRID) [PMID 32296183]; PDCD6 (IntAct/BioGRID) [PMID 25416956, 32296183]; PDCD6IP (BioGRID) [PMID 15509564]; PDE2A (BioGRID) [PMID 33087821]; PDLIM7 (IntAct) [PMID 28514442]; PEF1 (IntAct/BioGRID) [PMID 32296183]; PKNOX1 (IntAct/BioGRID) [PMID 25416956, 31515488, 32296183]; PKNOX2 (IntAct/BioGRID) [PMID 32296183].
VPS37C interacts with PLA2G10 (IntAct/BioGRID) [PMID 32296183]; PLEKHA4 (BioGRID) [PMID 31091453]; PLEKHG4 (IntAct/BioGRID) [PMID 32296183]; PLSCR1 (IntAct/BioGRID) [PMID 25416956]; POLR2J (IntAct/BioGRID) [PMID 32296183]; POLR2J2 (BioGRID) [PMID 32296183]; POLR2J3 (IntAct/BioGRID) [PMID 32296183]; POU2AF1 (IntAct/BioGRID) [PMID 32296183]; PRR20A (BioGRID) [PMID 32296183]; PRR20B (BioGRID) [PMID 32296183]; PRR20C (BioGRID) [PMID 32296183]; PRR20D (IntAct/BioGRID) [PMID 32296183]; PRR20E (BioGRID) [PMID 32296183]; PSMA3 (IntAct/BioGRID) [PMID 25416956]; RACK1 (BioGRID) [PMID 33961781]; RAMAC (IntAct/BioGRID) [PMID 32296183]; RBPMS (IntAct/BioGRID) [PMID 25416956, 32296183]; RBPMS2 (IntAct/BioGRID) [PMID 32296183]; RFX6 (IntAct/BioGRID) [PMID 25416956]; RIBC1 (IntAct/BioGRID) [PMID 32296183]; RIGI (BioGRID) [PMID 32513696]; RINT1 (IntAct/BioGRID) [PMID 25416956]; RIT2 (BioGRID) [PMID 33961781]; RPRD1B (IntAct/BioGRID) [PMID 32296183]; RUNX1 (IntAct/BioGRID) [PMID 32296183].
VPS37C interacts with SH3GL1 (IntAct/BioGRID) [PMID 25416956, 32296183]; SH3RF1 (BioGRID) [PMID 32296183]; SH3RF2 (IntAct/BioGRID) [PMID 32296183]; SLC25A41 (BioGRID) [PMID 33961781]; SORBS2 (IntAct/BioGRID) [PMID 25416956, 32296183]; SORBS3 (IntAct/BioGRID) [PMID 25416956, 32296183]; SPAG8 (IntAct/BioGRID) [PMID 32296183]; SPIN1 (BioGRID) [PMID 33961781]; STAM2 (IntAct/BioGRID) [PMID 25416956, 32296183]; STH (IntAct/BioGRID) [PMID 32296183]; TACC3 (IntAct/BioGRID) [PMID 25416956]; TFAP2D (IntAct/BioGRID) [PMID 32296183]; TFG (IntAct/BioGRID) [PMID 25416956, 32296183]; TFIP11 (IntAct/BioGRID) [PMID 25416956]; TIAL1 (IntAct/BioGRID) [PMID 32296183]; TLE5 (IntAct/BioGRID) [PMID 25416956, 32296183]; TNIP2 (BioGRID) [PMID 27609421]; TOM1 (BioGRID) [PMID 33961781]; TRIM14 (BioGRID) [PMID 29053956]; TRMT6 (BioGRID) [PMID 33961781]; TSC1 (IntAct/BioGRID) [PMID 32296183]; TSG101 (IntAct/BioGRID/HPRD) [PMID 15509564, 21757351, 24284069, 25416956, 26344197, 27609421 and 2 more]; UBAP2 (IntAct/BioGRID) [PMID 32296183]; UBC (IntAct/BioGRID) [PMID 23314748, 26496610]; UBE2U (BioGRID) [PMID 33961781].
VPS37C interacts with UBQLN2 (BioGRID) [PMID 33277362]; UFSP1 (IntAct/BioGRID) [PMID 32296183]; VPS28 (BioGRID) [PMID 15509564, 21757351]; WWOX (IntAct/BioGRID) [PMID 32296183]; WWP2 (IntAct/BioGRID) [PMID 25416956, 32296183]; XIAP (IntAct/BioGRID) [PMID 25416956, 31515488, 32296183]; YTHDF1 (IntAct/BioGRID) [PMID 32296183]; ZDHHC23 (BioGRID) [PMID 33961781]; ZMAT5 (IntAct/BioGRID) [PMID 32296183]; ZMYND12 (IntAct/BioGRID) [PMID 32296183]; ZNF34 (BioGRID) [PMID 32296183].
VPS37C is in a complex with MVB12A (IntAct) [PMID 14681455, 17145965, 18005716, 32424346]; MVB12B (IntAct) [PMID 14681455, 17145965, 18005716, 32424346]; TSG101 (IntAct/CORUM) [PMID 14681455, 15509564, 17145965, 18005716, 21757351, 22405001 and 1 more]; UBAP1 (IntAct) [PMID 14681455, 17145965, 18005716, 21757351, 22405001, 32424346]; VPS28 (IntAct/CORUM) [PMID 14681455, 15509564, 17145965, 18005716, 21757351, 22405001 and 1 more].